Organism: Homo sapiens
Source: Gene Ontology annotations
Aspect: molecular function
Evidence codes: IDA direct assay

Genes annotated directly (1):
- PRMT6 (protein arginine methyltransferase 6): enables, IDA PMID:18079182

GO term: histone H2AR3 methyltransferase activity
Catalysis of the reaction: S-adenosyl-L-methionine + (histone H2A)-arginine (position 3) = S-adenosyl-L-homocysteine + (histone H2A)-N-methyl-arginine (position 3). This reaction is the addition of a methyl group to the arginine residue at position 3 of histone H2A.
Identifier: GO:0070612
Synonyms: histone H2AR3 arginine methyltransferase activity; histone methylase activity (H2A-R3 specific); histone methyltransferase activity (H2A-R3 specific); histone-arginine N-methyltransferase activity (H2A-R3 specific); histone-H2AR3 methyltransferase activity
Parent terms: is a protein-arginine N-methyltransferase activity; is a histone H2A methyltransferase activity
